Organism: Gallus gallus
Source: Gene Ontology annotations
Aspect: cellular component
Evidence codes: IBA biological aspect of ancestor; IEA electronic annotation

Genes annotated directly (4):
- LAMA1: part of, IEA
- LAMA2: part of, IEA
- LAMA3: part of, IEA
- LAMB1: part of, IBA; IEA

Genes annotated directly: part of, IBA (6):
- A0A8V0ZAN4
- LAMB4
- LAMB2
- LOC101748153
- NTN4L (netrin-4-like)
- NTN4 (netrin 4)

Further genes annotated to more specific terms (3):
- LAMA4
- LAMA5
- LAMC1

GO term: laminin trimer
A large, extracellular glycoprotein complex composed of three different polypeptide chains, alpha, beta and gamma. Provides an integral part of the structural scaffolding of basement membranes.
Identifier: GO:0043256
Parent terms: is a extracellular protein-containing complex; part of laminin network
Child terms with annotated genes: laminin-111 trimer (3); laminin-211 trimer (2); laminin-121 trimer (1); laminin-221 trimer (1); laminin-332 trimer (1); laminin-311 trimer (2); laminin-411 trimer (2); laminin-421 trimer (1); laminin-511 trimer (4); laminin-521 trimer (1); laminin-213 trimer (3); laminin-423 trimer (1); laminin-522 trimer (1); laminin-523 trimer (1)
